Organism: Homo sapiens
Source: DGIdb

Targets (4):
- PDE4C (phosphodiesterase 4C): inhibitor; ChEMBL
- PDE4D (phosphodiesterase 4D): inhibitor; ChEMBL
- PDE4A (phosphodiesterase 4A): inhibitor; ChEMBL
- PDE4B (phosphodiesterase 4B): inhibitor; ChEMBL

Compound: DROTAVERIN
